endoplasmic reticulum organization (GO:0007029)
Caenorhabditis elegans, WormEnrichr library GO Biological Process GeneRIF Predicted zscore

Set type: genes predicted for the term from their co-expression with genes already linked to it

Genes (200):
abts-3, ace-2, acy-3, adt-2, akap-1, B0198.3, bam-2, bar-1, blmp-1, C33D9.3, C33E10.4, C34B4.2, C34F6.10, C36E8.4, camt-1, cdh-1, ceh-18, clc-8, cpna-1, cpna-2, cyp-13A2, D2092.4, daf-12, daf-4, daf-5,
dapk-1, deb-1, dep-1, dig-1, dlk-1, dnbp-1, dpy-6, dre-1, egl-10, egl-15, egl-19, egl-30, egl-44, egl-8, eps-8, ets-4, exc-5, exc-7, F07A11.4, F13D2.1, F14B8.5, F21C10.7, F21D12.3, F28C1.3, F32B5.6,
F32B5.7, F43B10.1, F45D3.2, F46G10.2, F53B3.6, fig-1, fln-2, fozi-1, frm-3, gap-1, gei-1, gfrl-1, gly-6, gon-1, gon-2, gpcp-1, H11E01.3, hda-4, hif-1, hir-1, hlh-11, hpo-28, ifbp-1, ifo-1, ikb-1,
ilcr-1, inx-12, inx-13, itx-1, jph-1, K02A6.3, K05F1.6, K09A9.6, kcc-2, ketn-1, kin-1, kin-2, kin-29, klp-4, let-4, let-653, let-756, let-805, lfe-2, lgc-39, lin-14, lin-2, lin-59, lit-1, madf-9,
mak-1, math-26, mca-3, mdl-1, mdt-15, mef-2, meic-1, metr-1, mlk-1, mml-1, mnk-1, mpz-1, mrp-1, mth-1, mth-2, ncr-1, ncx-2, ndnf-1, nep-2, nhl-1, nhr-137, nhr-45, nhr-85, nhr-88, nkb-1,
nlg-1, nmy-3, npr-14, nrfl-1, olrn-1, pan-1, par-1, pat-12, pde-4, pde-6, peb-1, pes-7, pkg-2, plc-1, prk-1, prmn-1, pry-1, ptp-1, ptp-3, R05H11.2, rig-6, rpm-1, rpy-1, saeg-1, slc-5A12,
slo-1, slo-2, sma-9, snf-3, soc-2, spv-1, srap-1, srw-85, sup-37, swt-3, sym-4, T04C9.1, T12D8.9, T13H5.1, T23F2.2, tax-6, tent-5, tmc-1, tmem-24, toe-4, tom-1, tpa-1, tps-2, twk-8, uig-1,
unc-103, unc-105, unc-13, unc-14, unc-2, unc-22, unc-36, unc-49, unc-53, unc-68, unc-73, unc-82, unc-83, unc-9, unc-94, vhp-1, wdr-62, xbp-1, xbx-5, Y41G9A.5, ZC190.4, ZC239.6, zfh-2, ZK121.2, ZK470.2
